Set: immune response-activating signal transduction
Species: Homo sapiens
Database: Harmonizome dataset GO Biological Process Annotations 2015
Description: The cascade of processes by which a signal interacts with a receptor, causing a change in the level or activity of a second messenger or other downstream target, and ultimately leading to activation or perpetuation of an immune response. (Gene Ontology, GO_0002757)
Link: http://amigo.geneontology.org/amigo/term/GO:0002757
Set type: biological process

Genes (297):
IRAK3, GRAP2, LSM14A, ITPR1, MAPKAPK3, PSEN1, MAPK11, CLEC7A, TLR5, BTK, MAPK10, ITK, PTEN, LIME1, NCKIPSD, RPS27A, CTSK, TBK1, CD3D, FADD, BCL2, HSP90AA1, NCKAP1L, ITCH, BCL10,
ELK1, ARPC2, TLR7, RIPK3, WAS, PDE4B, CD79A, PIK3CA, YES1, MNDA, UBE2D3, OTULIN, LAT, FYB1, WIPF1, CSK, CD3G, PIK3C3, NFKBIB, PAK1, MAP3K1, NFKB1, MICB, FGR, TAB1,
NOD2, PLCG1, PTPN6, CD14, LCK, NCK1, ITPR2, CARD9, ACTR3, PIK3R2, THEMIS2, MAPK7, IRAK4, HLA-DQB2, PAK2, GPLD1, ABI1, BIRC3, MYO10, FCGR2A, S100A14, UBB, PDE4D, PGLYRP4, RIPK1,
CYLD, PPP2R5D, UBE2N, ARPC3, ACTG1, THEMIS, DUSP3, HLA-DPA1, RNF31, HLA-DRB4, PLPP4, PRKCB, TLR2, PELI1, TXK, RPS6KA5, HLA-DRA, MAP3K7, ATF1, TRIM5, HLA-DRB1, REG3G, SH2B2, CTSS, MYD88,
ACTB, TNFRSF21, RIPK2, PGLYRP3, PRKD2, FCGR1A, IKBKE, ATF2, NFATC2, HCK, TAB2, HLA-DRB5, TLR3, CRK, ARPC5, CD247, BAX, FCN1, RAC1, ZAP70, CACNB3, WASF2, VASP, DUSP4, ITGB2,
C3AR1, DOCK1, TLR6, CTLA4, MAP2K6, THY1, MAPK1, RIGI, PRKCQ, WIPF3, CACNB4, TRAF3, UBE2D2, UBE2D1, TRIL, CREB1, IRAK2, CTSB, MAP2K3, BTN3A1, PIK3CD, CD19, TIRAP, WIPF2, CD36,
CD3E, CARD11, FYN, VAV3, WASL, ELMO2, IRF7, ACTR2, HLA-DQB1, COLEC12, GRB2, CR1, MAPK9, FCER1G, FFAR2, NFAM1, MAVS, TNIP2, HSP90AB1, CARMIL2, SYK, CDC42, PIK3CB, LAX1, MAPKAPK2,
MAPK8, PLA2G6, TNIP3, CFL1, DMBT1, HSP90B1, LCP2, FCGR3A, CD38, JUN, UBA52, TAB3, BAIAP2, BRK1, LBP, INPP5D, PIK3R1, MALT1, PLEKHA1, PAG1, PIK3R4, MAP2K1, SKAP1, MEF2C, BMX,
CD4, NFKBIA, NCKAP1, TANK, TLR1, VAV2, DUSP7, HLA-DPB1, MYH2, PIK3AP1, UBC, IRF3, ABL1, SLA2, IKBKG, TNIP1, CD28, NFKB2, ELMO1, LYN, PLD2, FOS, RELA, ENAH, ADAM8,
TNFAIP3, NOD1, TLR4, LIMK1, STK11, PDPK1, GATA3, MAPK14, C5AR1, MAPK3, PRKCD, DUSP6, ITGAM, BLK, PRKCE, PLCG2, PAK3, CDK1, CNPY3, PGLYRP1, RFTN1, MARCO, RBCK1, CYFIP2, IFIH1,
LGMN, CASP8, KLHL6, PELI2, PSEN2, PTK2, CTSL, LY96, LAT2, HSPD1, TLR10, CD86, PTPRC, ARPC1A, SRC, SPG21, CR2, RPS6KA3, BIRC2, TRAT1, ITPR3, SARM1, MAP2K7, MEF2A, BCAR1,
TEC, TLR9, MAP2K2, STOML2, CHUK, MYO1G, TICAM1, MAP2K4, RPS6KA1, MYO1C, IRAK1, PGLYRP2, CD79B, VAV1, HLA-DRB3, HLA-DQA2, TRAF6, FOXP3, TLR8, UNC93B1, RPS6KA2, IKBKB
